GO term: BBSome
Species: Canis lupus familiaris
Database: Gene Ontology annotations
Description: A ciliary protein complex involved in cilium biogenesis. It consists of at least seven Bardet-Biedl syndrome (BBS) proteins and BBIP10. It moves in association with IFT trains through cilia (likely as an IFT-A/B adaptor or cargo), and is required for the integrity of IFT-A and IFT-B.
Identifier: GO:0034464
Synonyms: Bardet-Biedl syndrome complex
Parent terms: is a protein-containing complex; part of cilium
Aspect: cellular component
Evidence codes: IBA biological aspect of ancestor; IEA electronic annotation

Genes annotated directly (2):
- BBS9 (Bardet-Biedl syndrome 9): part of, IEA
- BBS4 (Bardet-Biedl syndrome 4): part of, IEA

Genes annotated directly: part of, IEA; IBA (6):
BBIP1 BBS1 BBS2 BBS5 BBS7 TTC8
